Organism: Homo sapiens
Source: KEA3, ARCHS4.coexp library
Content: genes co-expressed with the kinase across public RNA-seq samples

Co-expressed genes (300):
ABCC1, ABL1, ACACA, ACIN1, ACTN1, ACTN4, ADAM9, AFAP1, AFF4, AHNAK, AHNAK2, AKT1, AMOTL1, AMOTL2, ANKRD52, ANLN, AP2B1, APP, ARFGAP1, ARHGAP21, ARHGAP23, ARHGAP35, ARHGEF11, ARHGEF12, ARHGEF17,
ASPH, ASXL1, ATN1, ATP13A3, ATP2A2, ATP2B4, BCAR1, BCL9L, BIRC6, BLTP2, BMP1, BPNT2, CALR, CAMSAP2, CANX, CAPN2, CAVIN1, CCN1, CCND1, CD151, CDC42BPB, CENPB, CEP170B, CHD3, CHD4,
CHPF2, CHST3, CKAP4, CLIC4, CLPTM1L, CLTC, CLUH, CNOT12, COL12A1, COL16A1, COL4A2, COL5A1, COL6A1, COL6A2, COL6A3, COL7A1, CRIM1, CTIF, CTNNA1, CUEDC1, CYTH3, DAB2IP, DAG1, DAPK3, DCTN1,
DDB1, DDR2, DNAJC13, DOCK1, DST, DVL1, DYNC1H1, ECE1, ECPAS, EHD2, EIF3B, EIF4G1, EPHA2, EVC, EXOC7, EXT1, FAM120A, FAM168A, FAM168B, FAT1, FBN1, FERMT2, FKBP10, FLII, FLNA,
FLNB, FN1, FNDC3B, FOXK1, FRMD6, FSCN1, FSTL1, GALNT2, GANAB, GBF1, GCN1, GNB1, GNG12, GPC1, GPR107, GPSM1, GSK3B, GTF2I, GTF3C1, HDLBP, HEG1, HERC2, HNRNPUL1, HUWE1, ICE1,
IGF2R, IL6ST, INCENP, INF2, INPPL1, INTS1, IPO7, IQGAP1, IQGAP3, IRS1, ITGA3, ITGAV, ITGB1, ITPR3, KDM5C, KIF13A, KIF1C, KIF5B, KIFC3, KIRREL1, KMT2D, KPNB1, L1CAM, LAMA5, LAMB1,
LAMB2, LAMC1, LAMP1, LARP1, LASP1, LIMA1, LLGL1, LMNB2, LOXL2, LRP1, LRRC59, LTBP2, LZTS2, MACF1, MAP4, MAP4K4, MAST2, MEGF8, MGAT4B, MGAT5, MICAL2, MICAL3, MMP14, MPRIP, MRC2,
MTCL1, MTCL2, MTOR, MYH9, MYO1B, MYO1C, MYO1E, MYOF, NACC1, NACC2, NAV2, NCKAP1, NCOR2, NDST1, NEURL4, NFE2L1, NIBAN2, NLGN2, NOP9, NOTCH2, NPLOC4, NSD2, NT5E, NUFIP2, NUMA1,
OSMR, PALM2AKAP2, PANK3, PARVA, PCNX3, PIEZO1, PIP5K1A, PKD1, PKD1P1, PKM, PLCB3, PLCG1, PLCG2, PLEC, PLOD1, PLXNA1, PLXNB2, POLR1A, PRKCSH, PRKDC, PRPF8, PRRC2A, PRRC2B, PTK7, PTPN11,
PTPN14, PTPRK, PTPRS, PURB, PVR, PXDN, RAB11FIP5, RAD23B, RAI1, RAI14, RNF169, ROCK2, RPTOR, RRBP1, SACS, SAMD4A, SBF1, SCAF1, SCARF2, SCRIB, SCRN1, SEC16A, SEC61A1, SELENON, SEPTIN9,
SERPINH1, SETD7, SH3BP4, SH3PXD2A, SHC1, SKI, SLC12A4, SLC4A2, SLC7A1, SMAD3, SMG5, SMTN, SPTAN1, SPTBN1, SREBF2, SRRM2, SUPT6H, SYDE1, TANC1, TAOK1, TAOK2, TBC1D9B, TCF20, TEAD1, TIMP2,
TLN1, TNPO1, TNPO2, TNRC18, TNS3, TPM4, TRAM2, TRIP12, TRRAP, TTYH3, TXNRD1, U2AF2, UBE3C, UBR4, UBR5, UGGT1, URB1, USP5, WDFY3, WNK1, YKT6, YWHAG, ZC3H7B, ZNF469, ZNF512B

Kinase: TRIO (trio Rho guanine nucleotide exchange factor)
